Mapk14
Mus musculus, miEAA, miRTarBase mature

microRNAs (8):
- mmu-miR-106b-5p
- mmu-miR-124-3p
- mmu-miR-141-3p
- mmu-miR-17-5p
- mmu-miR-200b-3p
- mmu-miR-200c-3p
- mmu-miR-20a-5p
- mmu-miR-324-3p
